Organism: Arabidopsis thaliana
Source: Plant Cistrome DAP-seq (O'Malley et al. 2016)
Assay: DAP-seq on PCR-amplified, unmethylated leaf genomic DNA
Peaks: 1484
Target rule: peak summit from 1,000 bp upstream to 200 bp downstream of the gene start

Genes with a peak near their start (569):
MKS1, STR18, GR1, AT5G13360, AT5G26600, AT3G50337, AT5G25510, NACA3, ADS1, AT5G65580, AT5G61190, ARGOS, AT2G01021, OPT6, AGP1, AT2G41225, AT5G55670, AT5G54100, AT3G61160, CYCB1;4, AT5G64401, AT2G25890, HAP2, AT3G55665, AT5G04710,
MAP2A, ARF8, AT5G49700, ATCHX5, MAD2, CRK32, MC4, AT1G04380, AT4G02800, AT5G55180, CML38, CYCB2;3, AT1G77660, AT1G33850, ABCC5, AT1G71910, NUP155, AT3G62990, AT1G63100, SD1-29, AT3G11773, AT5G15500, AT2G16270, EDA18, AT1G25320,
AT1G62780, AT3G18700, AT1G17400, BRG3, EXPA12, LETM2, AT4G26490, RAC3, MAMI, AT2G42110, AT4G18680, WLIM1, RAD5, CYP704B1, AT2G37050, ELI3-1, PLP4, CYCB2;2, PUM3, AT1G64760, AT1G26790, GRF3, GPAT7, PRR9, AT4G17000,
AT1G68526, AT4G24050, AT4G22120, AT2G44070, MBD6, GTE2, AT3G09250, AT3G51230, BTI3, LNO1, AT1G05575, AT3G25950, AT2G19090, AT3G01230, ETR2, AT5G57567, AT3G51280, AT3G52110, AT2G32487, HB-1, BMY3, AT5G49690, HB16, AT5G27560, AT2G46375,
NAC088, AT4G07932, ST4A, NAC080, AT3G49200, AT4G19980, AT4G28230, NUDT18, AT2G03250, AT3G02120, TWD1, AT2G45780, AT5G12270, AT4G18450, AT1G14260, CYP716A2, AT3G52690, MEE9, AT1G33900, RALFL18, AT5G12340, AT2G34185, AT3G15140, AGP17, SSL4,
AT5G24040, QWRF8, SDG35, PPK1, AT1G78865, AT4G24265, AT1G07190, AT2G33140, XTH11, CYP81K2, ATMDAR2, ERD15, AT3G46810, AT1G11185, ENODL13, AT1G69485, AT1G80140, EMB1241, AT3G25850, ING1, AT1G50110, AT3G57890, UBC35, LYM3, ATSAC1B,
RR19, AT2G16586, CDKD1;1, AT2G08986, AT2G39390, AT1G65080, AT3G19000, AT4G26220, AT3G04990, AT5G19890, RPA70B, AT1G62450, CPL1, UCL1, AT3G05390, AT3G62988, AT4G14320, AT3G61678, AT1G78810, GSTU3, SCAR4, UNE18, AT3G61947, CHX6B, AT5G40645,
DAR7, AT5G07152, AT5G24620, AT1G17310, PRA1.B3, AT3G16310, AT1G61550, AT3G04960, AT1G19000, AT5G13100, GSL12, ATTRX4, MAKR2, AT2G01023, AGL97, GC4, WRKY17, AT2G01780, ROPGEF12, AT5G18550, ARSK1, CDR1, ILR1, AT5G44040, AT1G33030,
AT5G49750, NAC100, MIR395d, AT1G08280, AT1G21920, AT3G21351, AT2G47550, AT1G05660, AT3G55672, AT1G09520, CNGC9, AT1G16630, AT1G53935, ELF9, ET2, AT1G65541, GLR1.1, AT3G60770, ACO2, PDE329, AT2G28620, AT4G22050, SPL12, AT5G35475, AT3G10900,
AT5G13500, AT3G02220, AT1G76994, CAF1a, AT3G05400, FLA11, AT5G27790, EXPB3, MIPS1, HD2C, CBL6, ACR3, AT5G14430, AT4G02760, AT3G11690, AT5G11650, PRA1.H, AT3G62710, AT3G51440, AT3G29195, AT1G04171, LDL2, AT1G32700, UBC5, AT4G10845,
OPT1, Hsp89.1, AT3G45285, APR3, GATL10, HTA7, AT1G62420, MRH1, CRK3, AT4G20080, AT5G17830, SAUR36, SYP111, AT4G29260, AAC1, AT3G12870, AT1G06148, AT1G76460, AT3G49630, AT1G32763, AT1G15450, POP1, PWP2, BGAL11, AT4G03410,
AT5G03660, AT5G15510, AT3G12880, AT1G12030, AT2G35260, AT5G56120, NAC3, EMB3011, AT1G76910, TTL1, PDE337, AT2G01010, AT4G23500, AT1G31485, ROP9, PMM, AT4G39160, CYCB2;4, FRD3, AT5G03880, AT1G04680, AT1G12080, VOZ1, IMK2, AT2G38160,
AT1G75370, AT1G28007, AT4G37880, AT3G26870, AT3G42725, AT4G14330, AT3G15830, AT4G29710, AT3G07620, AT4G16355, AT3G53820, AT4G02840, GSL1, AT4G15140, AT3G11390, AT2G35250, ERS2, AT5G18470, CYCB1;3, AT5G25520, AT1G77060, AT3G60780, ARI5, AT3G59440, AT5G02550,
ENODL14, AT1G21065, AT1G76980, AT3G44710, bHLH093, EIF4A-III, XT1, ESP, AT2G27310, FRS4, AT1G08270, CSLD5, AT5G03100, AT5G12890, AT3G25970, AT2G35820, RS2Z33, EDL2, APR1, AT2G46190, GLP7, AT4G15830, AT3G59765, AT1G61880, AT3G26050,
AT1G33770, ADG1, AT2G22610, AT4G39150, AT1G26930, AT1G21520, SDH2-2, AT1G33910, FEY, AT4G29700, ATXRCC1, SHM7, SAUR9, AT1G53950, AUR2, AT2G37070, AT2G36950, LSU4, ALA1, AT3G56720, AT4G02715, AT5G51890, RMA1, AT1G78470, AT3G20460,
AT1G60750, CDC27a, AT5G13845, AT2G41040, AT2G34186, AT3G24100, EDE1, WIH2, UBC20, GTE8, AT5G37130, TYRDC, AT2G39400, ATN, AT3G05152, CYP71B14, AT3G11930, AT2G37362, AT3G05110, AT3G21960, HVA22J, AT5G65900, AT5G35640, KCS18, AL4,
PIP2;8, AT2G34190, AT1G33930, PHYB, AT1G49290, AT2G01020, AT5G02090, AT3G21620, AT1G77670, ARL, AT1G77620, UBQ10, AT5G66607, AT3G51720, DFL2, BSK9, AT5G61450, SULTR1;3, AT3G07320, AT5G26220, CYP71B24, AT3G61680, AT1G44941, EBF2, AT1G30350,
UBC29, AT3G49150, AT4G35725, AT5G16250, GSTF2, AT5G11970, AT5G40570, AGD6, AT3G19100, AT5G58340, AT4G21640, AT4G35730, GSTU7, AT3G22410, AT1G03240, AT3G01472, CRK31, ARF11, TES, TPS4, UBC22, GAS41, NACA5, AT2G29310, LSU3,
UNE2, AT1G70340, AT4G14301, VPS2.2, AT5G57760, SNI1, AT1G01830, AT3G19740, AT1G79870, TAF13, ALMT6, RL3, AT1G06480, AT1G62240, CYC1BAT, AT5G65180, AGP4, AT5G38920, AT5G35631, AT3G13672, AT5G46900, CDC20.2, AT4G21660, AT3G59890, ASL5,
AT4G10650, AT3G02645, AT5G27550, WOX13, ML5, AT2G14378, AT2G30020, AT2G25482, APX5, AT2G36560, RALFL10, GH9B7, AT5G26710, AT3G49142, DPL1, AT5G66650, GSA1, AT2G20250, SAE1A, DXPS1, AT5G22760, PGIP1, AT2G47360, AT1G15150, AT1G19110,
NHL2, AT5G54210, NVL, AT1G05740, AT4G15840, AT4G31830, NAC6, AT1G35340, AT4G37710, SBP1, AT5G40460, VPS11, AT2G11778, G6PD5, PTR5, AT3G19520, AT3G48030, AT5G27800, AT1G04425, SMC3, AT2G17280, CYCB2;1, CDC20.1, LSU1, ATMPK13,
AT2G46192, AGL66, AT5G15610, AT5G10340, PnsB2, AT2G40520, PXY, AT1G30860, IRX14, AT3G24093, F3H, IPT5, AT1G15140, AT4G04980, MAP1B, RABG3E, AT3G54830, HTA12, AT1G31335, AT1G26795, AT1G72250, AT5G03870, CLV1, AT2G12461, AT4G14930,
AT5G23400, SCAR2, LSU2, AT4G17840, AT5G44050, AT2G39360, UBC19, AAE17, ECT10, AT5G05820, AT2G46787, ENODL15, AT5G41140, AT5G05830, AT3G02640, TPR15, BCAT-1, TPX2, AT5G55520

Regulon: EIN3 binding targets
Family: EIL
Product: Ethylene insensitive 3 family protein
GEO sample: GSM1925287
